Organism: Sus scrofa
Source: Gene Ontology annotations
Aspect: cellular component
Evidence codes: IBA biological aspect of ancestor; IEA electronic annotation

Genes annotated directly (4):
- ZFYVE27 (zinc finger FYVE-type containing 27): is active in, IBA | part of, IEA
- RNF41 (ring finger protein 41): is active in, IBA | located in, IEA
- LNPK (lunapark, ER junction formation factor): is active in, IBA | located in, IEA
- PARP16 (poly(ADP-ribose) polymerase family member 16): is active in, IBA | located in, IEA

Genes annotated directly: is active in, IBA (4):
- PARP8 (poly(ADP-ribose) polymerase family member 8)
- REEP4 (receptor accessory protein 4)
- REEP1 (receptor accessory protein 1)
- REEP3 (receptor accessory protein 3)

Genes annotated directly: located in, IEA (6):
- ATL1 (atlastin GTPase 1)
- KPNB1 (karyopherin subunit beta 1)
- RAB18 (RAB18, member RAS oncogene family)
- RAB3GAP1 (RAB3 GTPase activating protein catalytic subunit 1)
- RETREG3 (reticulophagy regulator family member 3)
- RTN4 (reticulon 4)

Further genes annotated to more specific terms (6):
ATL3 C2CD2L STIMATE ASPH ATL2 EMD

GO term: endoplasmic reticulum tubular network
A subcompartment of the endoplasmic reticulum consisting of tubules having membranes with high curvature in cross-section.
Identifier: GO:0071782
Synonyms: ER tubular network
Parent terms: is a endoplasmic reticulum subcompartment
Child terms with annotated genes: cortical endoplasmic reticulum (4); endoplasmic reticulum tubular network membrane (5)
